Disease: Barrett Epithelium
Species: Homo sapiens
Database: DisGeNET, all sources
UMLS: C1258085
Class: Disease or Syndrome

Score 0.3 or more (16):
- PTGS2 (prostaglandin-endoperoxide synthase 2)
- CXCL8 (C-X-C motif chemokine ligand 8)
- CDH13 (cadherin 13)
- CYP26A1 (cytochrome P450 family 26 subfamily A member 1)
- GAST (gastrin)
- HGF (hepatocyte growth factor)
- MCL1 (MCL1 apoptosis regulator, BCL2 family member)
- MSR1 (macrophage scavenger receptor 1)
- PPARG (peroxisome proliferator activated receptor gamma)
- RELA (RELA proto-oncogene, NF-kB subunit)
- SLC9A1 (solute carrier family 9 member A1)
- SST (somatostatin)
- NR1I2 (nuclear receptor subfamily 1 group I member 2)
- ASCC1 (activating signal cointegrator 1 complex subunit 1)
- RPRM (reprimo, TP53 dependent G2 arrest mediator homolog)
- CTHRC1 (collagen triple helix repeat containing 1)

Score 0.1 to 0.3 (1):
TP53

Score below 0.1, mostly text-mined (35):
CDKN2A CDX2 H3P10 BMP4 MT-CO2 KLF4 MTCO2P12 CDX1 CTSD AKR1C2 DMBT1 EGF FABP6 GATA6 GSTM1 GSTP1 HPGD LEPR MUC1 MUC2 PGA5 PGC PTCH1 CCL23 SI
SOX9 SPRR3 VEGFA NR0B2 NR1H4 ADIPOR1 AKR1B10 AICDA SLCO6A1 GSTK1
